# mmu-miR-184-3p

Organism: Mus musculus
Source: DIANA-TarBase v9

Targets supported by HITS-CLIP (3):
- Cldn4 (claudin 4)
- Itga3 (integrin alpha 3)
- Rrp8 (ribosomal RNA processing 8)
